Organism: Sus scrofa
Source: Gene Ontology annotations
Aspect: biological process
Evidence codes: IBA biological aspect of ancestor; IEA electronic annotation

Genes annotated directly (6):
- CNOT1 (CCR4-NOT transcription complex subunit 1): involved in, IEA
- TNRC6A (trinucleotide repeat containing adaptor 6A): involved in, IBA
- TNRC6B (trinucleotide repeat containing adaptor 6B): involved in, IBA; IEA
- EIF4ENIF1 (eukaryotic translation initiation factor 4E nuclear import factor 1): involved in, IEA
- TNRC6C (trinucleotide repeat containing adaptor 6C): involved in, IBA; IEA
- CPEB3 (cytoplasmic polyadenylation element binding protein 3): involved in, IEA

GO term: positive regulation of nuclear-transcribed mRNA poly(A) tail shortening
Any process that increases the frequency, rate or extent of poly(A) tail shortening of a nuclear-transcribed mRNA. Poly(A) tail shortening is the decrease in length of the poly(A) tail of an mRNA from full length to an oligo(A) length.
Identifier: GO:0060213
Parent terms: is a regulation of nuclear-transcribed mRNA poly(A) tail shortening; is a positive regulation of mRNA catabolic process
Regulates: positively regulates nuclear-transcribed mRNA poly(A) tail shortening
